Organism: Mus musculus
Source: Mouse Genome Informatics, Mammalian Phenotype annotations of single-gene genotypes

Genes whose perturbation gives this phenotype (3):
- Ptgdr (prostaglandin D receptor): Ptgdr<tm1Sna>/Ptgdr<tm1Sna> PMID:23624557
- Ptgds (prostaglandin D2 synthase (brain)): Ptgds<tm1Ohy>/Ptgds<tm1Ohy> PMID:23624557
- Lyst (lysosomal trafficking regulator): Lyst<bg-grey>/Lyst<bg-grey> PMID:16518687

Phenotype: abnormal dermal mast cell morphology
any structural anomaly of cells located in connective tissue of the dermis that contain numerous basophilic granules and release substances such as heparin and histamine in response to injury or inflammation
Identifier: MP:0008020
Parent terms: is a abnormal mast cell morphology; is a abnormal dermal layer morphology
